GO term: inositol monophosphate 3-phosphatase activity
Species: Sus scrofa
Database: Gene Ontology annotations
Description: Catalysis of the reaction: 1D-myo-inositol 3-phosphate + H2O = myo-inositol + phosphate.
Identifier: GO:0052832
Parent terms: is a inositol monophosphate phosphatase activity
Aspect: molecular function
Evidence codes: IEA electronic annotation; ISS sequence or structural similarity

Genes annotated directly (1):
- IMPA1 (inositol monophosphatase 1): enables, IEA; ISS
